# Abnormal Nursing MP:0001382

Organism: Mus musculus
Source: Enrichr library MGI Mammalian Phenotype Level 4 2024
Set type: genes associated with a phenotype
Resource: http://www.informatics.jax.org/

Genes (24):
- Aebp1 (AE binding protein 1)
- Afap1 (actin filament associated protein 1)
- Apc (APC, WNT signaling pathway regulator)
- Apoe (apolipoprotein E)
- Cacna1a (calcium channel, voltage-dependent, P/Q type, alpha 1A subunit)
- Ccnd1 (cyclin D1)
- Espn (espin)
- Fmn2 (formin 2)
- Fosb (Fos B proto-oncogene, AP-1 transcription factor subunit)
- Foxb1 (forkhead box B1)
- Hr (Hr, lysine demethylase and nuclear receptor corepressor)
- Lrp4 (low density lipoprotein receptor-related protein 4)
- Mitf (melanogenesis associated transcription factor)
- Mybl1 (Myb proto-oncogene like 1)
- Neurl1a (neuralized E3 ubiquitin protein ligase 1A)
- Nr2e1 (nuclear receptor subfamily 2, group E, member 1)
- Ocln (occludin)
- Oxt (oxytocin)
- Sirt1 (sirtuin 1)
- Sirt6 (sirtuin 6)
- Tbx15 (T-box 15)
- Tusc2 (tumor suppressor 2, mitochondrial calcium regulator)
- Ube2q1 (ubiquitin-conjugating enzyme E2Q family member 1)
- Xrcc6 (X-ray repair cross complementing 6)
